Organism: Homo sapiens
Source: Enrichr library PFOCR Pathways 2023
Set type: genes read from a pathway figure of a published paper
Resource: https://pfocr.wikipathways.org/

Genes (21):
- FMOD (fibromodulin)
- SMAD4 (SMAD family member 4)
- RBX1 (ring-box 1)
- IFNG (interferon gamma)
- BMPR2 (bone morphogenetic protein receptor type 2)
- BAMBI (BMP and activin membrane bound inhibitor)
- NODAL (nodal growth differentiation factor)
- FBN1 (fibrillin 1)
- SMAD3 (SMAD family member 3)
- CUL1 (cullin 1)
- FST (follistatin)
- THBS1 (thrombospondin 1)
- TNF (tumor necrosis factor)
- NEO1 (neogenin 1)
- DAXX (death domain associated protein)
- SP1 (Sp1 transcription factor)
- E2F4 (E2F transcription factor 4)
- THSD4 (thrombospondin type 1 domain containing 4)
- RBX1-PS
- SKP1 (S-phase kinase associated protein 1)
- SMAD2 (SMAD family member 2)

Gene list: PMC7227208 F6
Study: PMC7227208
